Organism: Homo sapiens
Source: miEAA, GO Annotations indirect mature

microRNAs (1):
- hsa-miR-18a-5p

microRNA set: follicular dendritic cell activation (GO:0002266)
